Organism: Mus musculus
Source: Enrichr library MGI Mammalian Phenotype 2017
Set type: genes associated with a phenotype

Genes (16):
- Kdm5a (lysine demethylase 5A)
- Itpr1 (inositol 1,4,5-trisphosphate receptor 1)
- Gal3st1 (galactose-3-O-sulfotransferase 1)
- Myo5a (myosin VA)
- Gad1 (glutamate decarboxylase 1)
- Ap3b2 (adaptor-related protein complex 3, beta 2 subunit)
- Oca2 (oculocutaneous albinism II)
- Cacna2d2 (calcium channel, voltage-dependent, alpha 2/delta subunit 2)
- Scyl1 (SCY1-like 1 (S. cerevisiae))
- Ache (acetylcholinesterase)
- Inpp4a (inositol polyphosphate-4-phosphatase, type I)
- Hdac4 (histone deacetylase 4)
- Psap (prosaposin)
- Kcnn2 (potassium intermediate/small conductance calcium-activated channel, subfamily N, member 2)
- Cav1 (caveolin 1, caveolae protein)
- Scn1a (sodium channel, voltage-gated, type I, alpha)

Gene list: MP:0003492 abnormal involuntary movement
